BARX1 (BARX homeobox 1)
Homo sapiens, ChEA3 tissue library, liver

Content: genes co-expressed with the factor in samples of this tissue

Co-expressed genes (300):
RDH8, FMO7P, FMO8P, SLC2A5, TLR9, RP11-28B23.1, CRB3P1, RP11-529J17.1, SIX2, SWAP70, ANKRD13B, FMO9P, RNF187, RP11-495P10.9, RP11-21C4.4, ITGA5, CHRNA9, ASB9P1, DDX41, NEUROG2, BCL9P1, SH3PXD2B, SPOCK1, HOXC9, CFAP96,
NYAP1, CT45A9, AC093850.1, SERPINE1, PDGFRB, SQSTM1, MAFA, STXBP1, PTDSS1, ABL1, CSNK1E, FAM50A, HOXD9, A4GALT, NDRG1, HSPG2, SPACDR, RP11-76N22.1, ANGPTL4, MPP2, FAM8A6P, SLC6A6, STC2, RPSAP33, DDIT4,
APOE, CDKN2A, FBXO32, DNAH10, RP11-383J24.2, TULP3, ANKRD33, PKN3, PTPDC1, SF3B4, TMEM250, LHX6, SHISAL1, AFAP1L1, SLC39A1, POFUT4, GATA2, PPP1R12BP1, DPYSL4, WSCD1, HILPDA, PPP1R18, COL5A3, SNAP91, PLCB3,
ADAM12, CDC25B, LONP1, CRTC2, XAGE5, CIZ1, TKT, UQCRB, GFPT2, SOX5P1, TRIM16L, ASTN1, HTR6, GBX2, DHX30, FLT1, MEDAG, PPFIA4, PNMA2, FAM219A, HOXC6, AVPR2, MAN1B1, L1CAM, PI15,
SLC26A6, ACVRL1, SHOX2, TIGD5, DMRTA2, MYPN, RNF19B, KRT81, GAS1, HOXC10, NCOR2, NELFB, GPR173, ADM, TRIM65, AC018712.2, IRAK1, AC004556.1, LEP, RP11-546B8.6, PSMB4, GRIN2D, RP11-347H15.1, HOXC5, VWF,
BCAR3, CEMIP, BHLHE41, VEGFB, AOC2, CSF3, AE000658.25, GALNT15, OR56A5, PHF19, RP11-88I21.1, CBX2, SYN2, LAMA4, SMIM45, PSMD4, YEATS2, PCDHB3, ABCD1, ZMYND19, NDUFB9, PWP2, PACSIN1, RP11-385D13.1, RHCG,
RP4-659I19.1, ALKBH5, HOXA9, RPSAP52, ENO2, LHX5, HOXA11, TBC1D9B, NRXN2, EGFL7, CDK5R2, ADPRHL1, NPY4R, HOXD8, NPY4R2, HTRA3, DCAF8L1, FOXD2, METRNL, NMNAT2, TRAF2, TCOF1, CNTN6, DNASE1L1, FIBCD1,
LAGE3, IP6K1, TIPE3, LOX, MMRN2, AKR1B1, RP11-550A9.1, SLX9, HNRNPAB, DLX3, BMP6, INHBA, PRRX1, HPCAL1, NUPR1, BARHL1, CAD, CACNB1, LMO1, TSSK5P, MYBBP1A, RP11-350O14.18, SLC6A8, BASP1, NUP188,
MRC2, GS1-594A7.5, MAP3K10, GSDMC, FOXO6, MGAT5B, MSC, NFKBIL1, CLN6, MTCO1P12, SART1, ADAMTS7, FBLN7, TLX3, TMIE, TMEM150B, DHX37, MROH9, RP11-428O23.1, TRIM16, CLMP, MAGEB6B, MCHR1, CCN4, YBX3,
GPR156, DLG4, RP1-290F12.3, OGG1, HMGXB3, CASC3, RRP1B, P4HA3, TLE2, ZSWIM9, N4BP3, FOXM1, UBE2M, DDX39BP2, TP73, NDOR1, PRPF8, C2CD2, ARHGEF19, RASIP1, TGFBI, RAB11FIP5, TNFAIP6, RAD21, PDXK,
CRTAP, POLD1, RIMS4, AATF, PLK5, CHI3L2, KRTAP9-12P, ADAMTS4, SPATS2, STIP1, RPL18AP2, SRGAP2D, RRP1, IGFBP5, TWF2, MESP1, HSPD1P16, UCK2, ZNF112, GAREM2, MYO19, ULK1, HRH1, ATN1, MAFG,
NKX6-1, ECSCR, IRX3, MICB, RP11-63N3.2, ENO1, TWIST1, APOL2, MCAM, PTPN1, S1PR3, CTD-2144E22.11, MTX1, HOMER3, C22orf23, PSAP, USP5, PSMD3, HR, NCKAP5L, FAAHP1, DPY19L2P5, RABL6, NACC1, DDX54
